Gene list: RGS13
Species: Homo sapiens
Database: Harmonizome dataset Pathway Commons Protein-Protein Interactions
Description: regulator of G-protein signaling 13. The protein encoded by this gene is a member of the regulator of G protein signaling (RGS) family. RGS family members share similarity with S. cerevisiae SST2 and C. elegans egl-10 proteins, which contain a characteristic conserved RGS domain. RGS proteins accelerate GTPase activity of G protein alpha-subunits, thereby driving G protein into their inactive GDP-bound form, thus negatively regulating G protein signaling. RGS proteins have been implicated in the fine tuning of a variety of cellular events in response to G protein-coupled receptor activation. The biological function of this gene, however, is unknown. Two transcript variants encoding the same isoform exist. [provided by RefSeq, Jul 2008] (NCBI Entrez Gene Database, 6003)
Link: http://www.ncbi.nlm.nih.gov/gene/6003
Set type: interacting protein
Association: protein-protein associations from low-throughput or high-throughput protein-protein interaction data
Measurement: association by data aggregation

Genes (11):
PRKACA GNAO1 UBC GNAI2 GNAQ GNAI1 GNA11 GNA15 GNA14 GNAI3 CREB1
